NCI-H345
Homo sapiens, Harmonizome dataset COSMIC Cell Line Gene Mutation Profiles

Small cell lung cancer cell line. (BRENDA Tissue and Enzyme Source Ontology, BTO_0003019)

Set type: cell line
Association: gene-cell line associations by mutation of gene in cell line
Measurement: gene mutation by data aggregation

Genes (1001):
MEP1B, ZBTB48, CTNND1, LRRC55, PLOD2, CMTM1, AFP, ANKRD12, OR52K2, CYP2A13, GALNT16, PTH2R, MCRS1, ZBTB25, DPYSL5, SLC22A11, COL5A3, KLHL18, SRF, SOD2, LARP1, PTPDC1, OR52L1, ACTR3B, MFGE8,
INTS2, GABRG1, IWS1, KNDC1, RELN, C1QL4, LRFN1, DEUP1, RETSAT, NADSYN1, HOMER3, CPS1, OTX1, KRTAP5-2, COLEC11, NUP214, IVNS1ABP, COL5A2, SRRM2, ATG2B, PEAR1, OR2AJ1, MYOF, ATL3, PTPRM,
PKD1L1, CRYBG3, PTPN21, STAMBP, ZNF208, GPAA1, FANCF, MUC5AC, TYW1, IGFALS, DAW1, IGF2, SLCO4C1, LRPPRC, ATP1B3, KAT6A, SF3B2, MYO7A, RFX8, ST6GALNAC3, KLF14, UBC, KRT75, PKHD1, DNAH14,
LMNA, TAAR8, S1PR1, PCDHB15, THSD7B, HERC1, ABHD12, ZNF257, DNAH8, SYCE1, CDKL5, EEF2K, OR2AK2, REXO4, ADSL, ANO1, ZMYM4, FHAD1, DDX12P, BRWD1, BUB1, CYP46A1, USP19, DHX8, FSTL5,
POLR3B, RAB3A, ATP2B2, IZUMO3, RBM26, CNTRL, GLS2, NIPBL, OR4C6, ATRN, SCN4A, N4BP2, LRRC15, POLR1B, LIPE, OR6X1, DR1, OPRL1, UHMK1, EDNRB, CREB3L2, POTEG, FRS2, DLG2, GSS,
AGBL4, WBP1, PCDHGA6, COL18A1, OR2S2, SYNE1, OR5B3, TTN, GLYAT, ALPK2, ASTN1, SEMA6D, SLC4A3, CD163L1, SMG7, TLE5, PCDHB16, RAB5C, SMC5, KRT39, TDRD5, FRMD4B, PACSIN1, SPZ1, LRRC3C,
POM121, NID2, WDR47, OR5AU1, OR5B12, OR2M7, TAS1R2, FAM153A, BCL9L, HOXC9, SPATA6L, PCDHB2, TLR4, FZD7, RASGRP2, TAS1R3, NECAB1, DGKB, NEUROD1, ROPN1, TRPC4, BEST4, ZP4, MC4R, AK5,
PLEKHH2, MAG, KCTD15, PPWD1, GABRA4, APOA4, ASXL2, EIF3E, ZYG11B, MKRN3, TECTA, KRT2, CFAP251, COL4A1, OR2T10, ADAMTS16, CNGB3, PRKCE, VPS13A, LIMCH1, TAS2R31, AMBRA1, DDX4, SIN3A, PCDHGA9,
MVD, KLK1, ZNF676, ASNS, RNASE11, AHNAK, LMBRD2, ADGRG4, UAP1L1, PAMR1, RNF152, GABRB1, NFKBIB, FBXO10, CD1C, SNURF, ORC3, BAHCC1, TSC2, CDH10, ITK, PDILT, IGSF23, PPEF1, HHIPL2,
COL11A1, MARCHF3, ZNF292, COL11A2, DOCK9, VANGL2, SMPD2, ANKMY1, FLII, TDO2, NEK10, ZFHX2, MROH2A, TP53, VDR, SPTA1, POLE, GTF2H4, LAMA2, PROM1, FREM1, ALPI, HNF1A, LRRK1, LYPD6,
CPXM2, EXOSC10, CSE1L, FSCB, NF1, ZCWPW1, OR8U3, NAA25, ZNF202, PCDHB1, MYH2, HEPACAM2, PLCL1, RNF213, RABGGTB, FILIP1, FLNC, APAF1, RPA2, ACE, LCT, SERPING1, OR1S2, ACTC1, LRRTM1,
MUC2, INKA2, GPALPP1, EPHA7, IRS1, CLEC4C, ALK, SEMG1, PRODH, NBEAL1, OR4C46, ZBTB33, ADAMTS5, EPHA1, DHX58, INA, ADAM21, IPO9, PRKRIP1, MYCBP2, CARS1, CELSR3, CDH20, DEFB129, SPRY2,
ZNF536, OR51B5, ZEB1, MINK1, CSMD2, REEP6, OR4C11, OR8K1, ABHD15, EPO, ASH1L, KCTD1, CHD8, OR5H1, UBQLN3, FABP6, POLR1A, TPPP2, NPR2, RARS1, GRID2IP, ANKHD1, DPY19L2, P2RY12, PRODH2,
MAML2, ZNF423, GARIN4, TMEM198, RAD54B, OR51T1, EP400P1, VPS54, ARHGEF33, ADAM17, HSPA8, MAP3K13, RASA3, HOXB7, TCP10L2, OR4N4, OR2G2, EFCAB7, ADIPOR2, VPS13B, DMP1, MMP27, ZC4H2, CREBBP, ITSN1,
RNASE9, CACNA1C, OR5D14, HS3ST5, ATXN7L3, PTPRF, SIGLEC6, PCDHB12, RBM19, OR4M2, RRP1B, GLI2, USHBP1, PPP1R12A, ZDHHC13, TIAM2, NAF1, NOL10, DHRS9, LYNX1, ATP8B3, TM4SF4, C1QTNF3, NPL, OR4E2,
MYO7B, OR2H1, MUC17, ALS2, PAK4, RYR2, RAPGEF4, CD276, TMEM59, OR51E2, SLC22A2, ANKHD1-EIF4EBP3, ANO2, B3GAT1, NOXRED1, LMLN, CNTN1, POTEE, ABCG1, HELQ, SRD5A3, ZEB2, OR10A3, DDX11, KRT6C,
DCHS2, CCDC144A, PPIAL4G, SLC24A4, EFTUD2, NPR1, CAPS2, CLEC12B, PKLR, CLC, GANC, TRIM58, PCM1, PIK3CG, SF3B1, NPY2R, SESTD1, ZNF556, LHCGR, KCTD20, KIF26B, FGF10, EYS, FBXL19, HECW2,
PREX1, ARMC5, MORN1, SLC8A3, SFRP5, PUS7L, TAGLN, ANXA11, PRDM14, OR4K1, GCDH, DPP6, CCT4, TAFA2, SLC12A2, ABCB4, TNR, GPR63, DBT, ITGB3, HS3ST3A1, ARHGEF15, GPR65, TBPL2, DIO2,
PDE4DIP, SP100, PTPN13, HMCN1, IKZF2, CASZ1, EEF1A2, SLCO2B1, TMEM132C, KMT2E, FMN1, USP34, CANX, MPP3, CCDC141, HTR3E, FRAS1, SYNE2, GPD1, ANO4, MUC6, OR9A4, OTC, BCAS3, SLC6A11,
EIF4EBP1, CHN2, C1S, COL20A1, PDZRN3, RSBN1L, CFAP65, PDE11A, PMS1, PRAMEF11, KPRP, AP5Z1, TFAP2D, SLC2A10, CNTNAP5, ADCY2, PREPL, ARFGEF3, PCDH11X, SLC25A4, ZNF462, TCHH, PCMTD1, HK3, ZNF721,
ITPR3, PARD3B, GNAI1, EFEMP2, LRP5, ZNF85, IRAK1, CD1D, HEATR4, ELN, TOMM40L, HCN1, TRIM3, FRRS1, SI, ADGRF3, TMEM132D, FLT3, WSCD1, ULK4, PCDHA2, NEBL, SGCD, DIAPH1, PRKCB,
ZNF441, SLC17A5, AGFG2, PEX5L, PPP1CC, FBXO47, DALRD3, RBM47, CLDN17, OR10T2, YTHDF1, HHAT, ATP11A, STAB2, DROSHA, DNAH11, BMPR1B, KAT8, PRB2, GABRA5, OR6P1, FRG2C, GRM6, ACSM2B, OR5L2,
IAPP, BRD2, ZCCHC4, ARHGAP17, CCDC144BP, F5, GGT5, PCDH15, MUC16, BDKRB2, PHF14, MYH3, DMD, NUS1, MYO18B, SYNJ1, OR1F1, OR2AT4, IRX4, ANKMY2, HGH1, AFF3, VPS41, EFR3A, PSORS1C1,
EHD4, MAP2K3, HDGF, MACF1, GGCX, EBI3, TIAM1, ZNF624, DYNLL1, SPEF2, ITGB6, RASAL3, POFUT2, PPFIA3, HRNR, PHF20L1, TGFB1I1, PNCK, CPOX, GYS2, FCRL3, SAMD9, HOXB5, QPRT, ZFP69B,
PRLHR, RSPH1, ADARB2, MAGEB6, ERBB2, FBN2, CCL4, BBOX1, TRIM43, ASB10, SLC26A5, GPR108, TIPARP, CACNA1B, COL22A1, KAT6B, KSR2, MON1B, FBXL16, DMXL1, GDAP2, ZNF493, PML, LRP1, CAPN15,
RORB, MAGEB1, C2CD3, EPS8, OPA1, DOCK8, FOXRED1, LCA5, CSH2, CYP11B1, ARPC1B, FBN3, DNAH3, SPEG, PCDHGA1, GALNT13, GLI3, COL10A1, MUC12, TACC1, MAP7, KRT71, HLA-C, PDE10A, OR1N1,
HYDIN, FAM170A, PCDHGC3, TAAR2, MARCHF2, NR4A3, PIAS1, HLA-B, TNN, PDZRN4, PUSL1, DNASE1L3, CACNA1G, PCLO, TRIM49B, GLO1, NBAS, USP2, KDR, FANCM, EXTL2, ABHD13, ABLIM1, RPS10, APCDD1L,
AKR1A1, FAT3, GALNT2, GPRASP1, SLC7A4, ZNF540, ELAVL2, CDH17, DOCK2, ASPH, PHTF2, TSHR, MYH13, SCN7A, DISP1, PPP1R3A, MAGEC2, COL6A3, TDP2, ELAC2, SLC24A3, EPG5, RBM10, TNS1, OR4P4,
ARHGAP21, NRXN1, OSBPL6, SH3BP4, OR8H3, TMEM63C, RNF17, DCAF11, SMARCB1, RIMS2, CCDC180, TANGO6, IFT70A, QSER1, USP16, KIFC1, EPB41L3, ICAM2, ARHGEF17, CLEC4G, PPP3CA, CDH19, POM121L12, BLTP2, TRIM64B,
DTNB, SKI, CACNA2D1, HOOK3, PCDHB11, KLC3, USE1, DDC, PCDHGA4, SELL, OR2M3, LRP6, OR52A5, NEB, DSG1, KCNK9, WAPL, SRCAP, PRMT9, SGK1, DEFB105A, MYO15A, PSG4, SLC25A47, CROCC,
ZSCAN32, TBC1D10A, DGKI, C1QTNF1, TRPV6, POLG2, ZNF521, KRTAP9-4, DACH1, NSMAF, ABCB5, PSG6, AHNAK2, MAT2A, MTREX, PIEZO2, HCLS1, MYB, ROBO4, NFS1, NAMPT, TH, RAB10, COL8A1, KRTAP4-6,
AFF1, PCDHB13, ABRAXAS1, LCA5L, TBC1D9B, MROH2B, PDIA4, ZIM2, PLCB4, ZNF354A, SLIT3, DNAH2, TAS2R30, NANOGNB, CNOT9, PRXL2B, EBF3, ZNRF4, PCDH12, SLC25A44, POU4F1, PRKCI, ADAM23, CLP1, OGFR,
SPTAN1, PYGO2, GPR87, NMT1, KRT25, TPTE2, XIRP2, PKD2L2, LAMA3, MUC4, PABPC5, ITGA10, DST, DNAH7, ABCC8, KMT2A, SNRPA, PPFIA1, ADAMTS20, SYCP1, CDC27, DOCK10, SEMA4A, TCP10L3, PHC1P1,
PTPA, TNRC18, RP1, PLXNA4, SLC24A2, ZNF671, ITPKB, SLC35F4, GML, MUC3B, PCBP3, OPLAH, USP24, NPBWR1, TRIM64C, RBFOX1, EPHB2, CCDC89, PSKH2, KEL, TMEFF2, METTL2B, AKAP4, APCS, RAI14,
ZIC1, CWH43, IL12RB1, PEG3, POLA1, SHKBP1, ZFHX4, DYRK4, GLP1R, NOBOX, ARL4D, CEP128, SHC1, ZNF213, ADORA3, SPRR1B, MTMR4, ATP13A2, NLRP5, APH1A, OR8B4, ZNF66, ZBTB22, OR51I2, CNTN6,
PRRC1, AHSG, VN2R1P, CYP39A1, ZSWIM2, OCSTAMP, KIAA1671, ABCC10, RGS7, ADCY8, SLC7A10, ARFGEF2, KIAA1549, ENPP2, ARHGAP25, APBA2, CKAP5, SNRK, SLC3A1, ZNF99, CTNNA3, WDR87, PIK3C2B, FOLR3, ARSF,
OR10AG1, XYLT1, NLRP3, TBC1D15, PRR11, CCDC33, OR52D1, ZDBF2, SLAMF1, TRPA1, WASHC3, CHRND, RANBP3, COQ8A, SMC1A, OGN, BTN3A2, SPATA21, SOX6, DSCAML1, ZNF835, NUTM2G, NEUROD4, SLC5A6, UPK1A,
ITGAD, AUTS2, WDR90, PLAG1, ALG3, OR56A4, GUCY2F, BTAF1, AATF, CR1L, ANO5, HFM1, RBBP6, MYT1L, SEMA3B, NLN, EPHB1, LRRC61, DYTN, HECW1, PTPRE, DRD3, HK2, DSEL, ACY3,
KIRREL2, AMZ1, ZNF181, MLYCD, DOK3, ATP2A2, NWD2, SNCB, MUCL3, UNC80, AVIL, DZIP1L, STT3B, REST, HTR5A, IFNG, DPP10, EML5, CSMD3, PLAA, MEPE, DNAH6, PRSS3, NXPH2, SLC38A5,
MANSC4, BRINP2, SCN1A, CLUH, ZIC4, STK32C, APEX2, ZNF750, MUC19, ANO10, ADAMTS4, FASN, USP6, KIF2B, EPYC, LCE1C, ANXA3, GATAD2B, ALMS1, LRRC37B, VEPH1, MUC3A, ACO2, TDRD3, MUC5B,
TCP11L2
